Transcription factor: CTCF (CCCTC-binding factor) (part 2 of 6)
Species: Homo sapiens
Database: TFLink, small- and large-scale evidence

Targets, continued:
UEVLD, NUDT16, PPP2R2B, GEMIN6, H2BC21, G6PC1, RGMB, PYCR2, SLC6A16, RIBC2, GALNT17, DEFB131A, GRWD1, NRXN1, GAS1, RAB10, APBA3, FUS, KNSTRN, NSUN4, CCDC43, ANKRD39, KISS1R, MCRS1, POR,
IFNA14, RNF182, FOLR2, LAMP3, FBXL5, SART3, SYT15, FTMT, PPP3CC, BAG3, MRRF, CROCC2, PRDM4, LOC102724594, MT1G, PASD1, HHIPL1, ZFHX2, ZMIZ2, RUNDC3A, SNTB2, TOMM7, PKIB, AHNAK, SALL3,
CCDC85B, SMIM2, RETREG1, GRXCR1, FABP1, PRAF2, RHEBL1, FGF10, LEMD2, TRPV1, SUPT4H1, ADCY9, PUF60, NPRL3, FAM117B, AP3B2, IQCF1, DNAJB1, IMPA2, MED21, SIGLECL1, CRH, CELSR2, P4HTM, FPR3,
OTUD4, TDO2, IGHD1-1, DEPDC7, IFITM2, ALG5, ATP5MC2, AFG2A, MAMLD1, HDIP1, TRAV6, MMP24, NAPSA, B4GALT6, FASTKD3, LRRC4B, GUCA1C, BCL9, RITA1, ZCRB1, C8orf76, DPH5, WDR45B, ILRUN, L3HYPDH,
APEX1, IGKV1-39, FOXD1, GJB5, SNRNP35, NAT2, STX1B, KHNYN, PRPSAP2, OAZ2, MRPL37, THOC5, ARPC2, MASTL, REPIN1, HOXD8, CEACAM7, LGALS7, CTLA4, GTSE1, PAX9, ACTL7A, ABCC12, HTR3C, FNDC7,
EMC10, MYO5A, CLDN7, C19orf25, PPP1R1B, CEBPZ, NTF4, NRCAM, KRTAP19-7, MGAT3, PCBP3, CARTPT, NELFCD, IL20RA, NPC1, CYP3A43, F2RL3, C20orf204, PVRIG, KCNK15, SNRNP48, GIPC1, S100A7, HMGB1, TRDJ3,
FCRLA, NR2C2, KIF17, KLHL34, CYB561D1, SLC7A6, WNT11, KCP, GOT2, LCA5, CARD18, C1QTNF6, MEX3C, KLHL3, CST4, ZFP36, ZNF518B, SLC24A3, MIB2, FAM47C, SARM1, CYP2A7, WHR1, REL, MAGEB16,
DDX39A, TBCCD1, SPRY1, ZPR1, COG4, TIGIT, DIP2C-AS1, HDDC2, HGS, LRIG3, CKLF-CMTM1, ARMCX4, DUSP22, SYNE2, CLCNKA, G3BP1, GINM1, TMEM219, DDA1, SRPX, GRIA3, CR1, ZNF804B, RASIP1, PELI1,
F12, BCORL1, GNPDA1, SLC2A14, FAM13B, KLK14, OR4D10, MGAT5B, PNMT, DRC8, ANKRD33B, PAPPA2, HASPIN, FAM135B, ENO3, SMC1A, SEMA3E, PHLPP1, LAYN, ZDHHC20, SH2D6, C1QTNF5, ABCA5, GINS3, PRIM2,
FER1L5, PIK3CD, CTNNBL1, EXOSC2, MGAT2, PARP2, BICDL1, LTBP4, OR2M3, SPICE1, ATP6V1H, GNAT3, SRGAP1, FCGR1BP, OLIG2, TOMM20, BRDT, PPFIBP2, SPATS2L, ACOT7, POLD3, TMEM265, PA2G4, CYP4F12, MFAP4,
MFSD6, ZNF597, HMGA2, UGP2, TERT, ZNF740, MPHOSPH8, GINS1, HOXD1, IL33R, IGLL1, SYT16, YTHDF1, OR6Q1, NME8, IGKV3-11, SAFB, MYO15B, HNF1A, STBD1, BIN1, RASL11A, DLG4, TRBV3-1, NUDT18,
PCDHB11, MTNR1B, HCFC1, PSMC3, UCP2, HLF, NAGA, HHIPL2, TPGS2, GPR4, VSTM1, SLC25A44, N4BP2, MXRA7, RYR1, HTR3A, BDKRB1, FMNL1, NEK11, AP1G1, SRP14, SLC38A11, RAB33B, RTL4, ZFAND5,
HAPLN1, RAPH1, UGDH, ST8SIA4, DCAF6, NUDT12, UBR4, PMVK, LRCH2, FMC1, KIF2A, DZIP3, KIF26A, HNRNPA1L2, CRYZ, TIMM10, SLC9A7, ZSCAN1, ARL1, ALKBH6, RAB27A, SNRNP40, OR51E1, MMADHC, TNFAIP2,
SMIM35, CHRM2, RCAN2, RANBP2, SH2D4B, HSPB3, NUDCD3, NICN1, DPY19L3, LRRC37A, YJEFN3, NR5A1, SPARC, LYPD2, BIRC8, UBTF, TCF23, IFNA16, CCDC3, TBL1XR1, SHLD2, IRAG1, LTF, SCYGR8, ATF4,
AXIN2, FAM53A, FBP1, ZBTB26, ACAA1, CACNA2D1, KLHL22, C17orf78, AQP1, POLR1C, TEX50, NDST1, TEX56P, MYO1C, MANBA, KLF16, SP100, OR2J3, ANAPC1, RSPH9, SLC30A4, PLAC8L1, POU3F3, SBK3, EFCAB6,
IMMP2L, MED27, TRAJ59, MMGT1, DBNL, CRACD, SNRNP200, ARHGEF11, KLRF1, GATB, SS18L1, KMT5C, NAP1L1, CCDC88C, KRTAP1-1, C19orf48P, LCE1F, TSGA13, GORASP1, OR5T1, CELF6, MLH3, FBXL19, CAPN6, C2CD3,
LTB4R, DUSP3, COXFA4, BTF3L4, SCNN1A, DPPA3, RRP8, TUBA3C, CAMK2N1, PIGBOS1, ANKRD13A, DNASE2, GNPDA2, GJC1, PGBD3, GPR153, ARHGAP5, NR1H2, POU5F1B, STEEP1, ANKRD36, ESPL1, PWWP3B, PIM1, OLFM2,
OR52H1, TMEM225B, CDKL5, B3GALT1, CALM3, CYTH4, ZC3H8, MTHFD1, NUDT4, KANK4, GAREM1, TAS2R50, MRC1, CT83, MAMSTR, UNC119B, LRRC45, NF1, MS4A2, MTTP, EXTL1, KCNH1, FAM76A, USP29, C1QL1,
CLECL1, FBXO3, ARL13A, PIGU, ZNF729, CHRNA4, IRX4, LPCAT2, ASIC4, TEX261, TRBJ2-2, SCD5, PTPRF, MDK, LEPROT, BEX4, MAGOH, GPR65, SLC17A3, PAPLN, LOC400499, PLEKHG3, SHISA4, MRPS23, CFTR,
VAMP2, ARPC5, NIM1K, KHDC1L, PTPRB, ATP8B4, ZNF777, LRTOMT, TRIM33, TRIM54, NLRP8, PPP1R3G, ANKRD9, WDR38, ITIH5, ASB16, KLF11, PSTPIP1, ITGA1, OR51A4, RAD54L, POGLUT1, ABCA6, PEMT, TSPYL6,
GNL3, OXNAD1, IGHG2, PRSS2, ASPRV1, PPCDC, PRPF38A, SPCS1, OR4E2, ARHGEF3, ANKRD44, RHBDF1, PIGB, GSC, ZNF133, EIF4E2, ARSB, SP8, SSR3, BTBD2, WIPF1, YWHAG, IGKV1D-17, NDUFB6, OCIAD2,
PATE2, NIPSNAP3B, SLC6A7, CLIP3, C1QTNF9, TDH, RUFY2, CALB2, LRRC14B, CMTR1, TRIM37, ING4, IGHG3, ZNF506, PPP6R1, ZFX, PCDHA13, DCAF7, PPIB, CD81, C1QTNF4, CAV2, ZBTB42, GNAI3, COX6A2,
NDUFB3, SLC25A18, SMU1, NKPD1, CILP2, ANO7, GPX5, AQP9, PRDM8, COX18, TRAJ39, FAM180A, TGFBR1, CCT6B, TRIM34, PKIA, TICAM1, CLDN9, CEP20, LY6L, WRNIP1, RGMA, KAT6B, RFK, TIMM22,
IFT140, GLP2R, PIK3R1, SPMIP3, FZD7, LHX3, ILKAP, TGFB2, SLC48A1, HOXD12, GTF2IRD2, SIGLEC8, ETFBKMT, KIF21A, ZNF530, SCP2D1, CASP14, FAM174B, STK24, APBB3, PPRC1, PLXNA1, ZNF624, SCGB3A2, BRME1,
TGM7, PDE6A, LRRC52, CDK2AP1, PRKCG, TMEM238L, TCEAL8, PLA2G4D, ZNF628, TNRC6C, SLC22A2, GET1, HS3ST4, ABHD14B, VPS50, NLRP13, KCNK17, HCN3, SLC67A1, STEAP1, DRD1, LHX2, NES, DNER, UPP1,
YY2, TMEM63C, FMNL2, NDUFS8, LAG3, DMRT2, ABCG4, SYTL4, SRRM1, PFKFB4, GTF2H2C, OR13C3, OR2S2, SPATA2, FOXO6, RNF14, PRSS38, CLMN, OSTN, NRTN, IL1R2, FETUB, ZNF473, DDX42, TNFRSF10D,
C5AR1, CACUL1, CD55, ZNF14, DGKA, TMEM44, FSIP2, A1BG, PNPT1, NDUFS1, ARL3, POSTN, NFYC, TRIM46, CEP135, LDB1, WDR93, LSM11, FRS2, NUCKS1, PFDN4, JAZF1, SPA17, FBXL22, MUC5B,
ACY3, BAZ1B, IKBKG, IL2RB, GP5, PTH1R, C22orf31, KRT14, NPAS3, DTNA, ANKRD60, UBE2A, ZNF292, USB1, MTFR2, WWTR1, CXCL10, RNF148, GIMAP1, PGLS, WDR26, POLDIP2, EMD, SLC16A11, ATAD3C,
ZNF334, PDIA4, SLC5A3, MAT2A, HMX3, CETP, SSRP1, WHAMM, KLK4, HERC5, SPATA31A6, DCT, TP53I11, TMEM167B, USP7, GALM, TMEM50B, FAM90A1, IFT46, TRMT10A, TRIT1, KRTAP21-2, B4GALNT2, CLIC3, CIB1,
GNS, CAPG, SLC22A10, ARHGAP39, SLC35B2, LTBP2, RB1, HACL1, CD1D, CHRFAM7A, GALR3, LAMTOR1, NPIPB8, APBA2, PLA2G5, OSBP2, TMEM95, IBTK, CFAP157, FBXO24, CCDC74B, LCE3D, PLEKHG4B, CTDSP2, COL8A2,
NRBF2, SEMA6A, ASAP3, EPM2A, MSRB1, CDIP1, PCDHB3, RINL, MALSU1, HTATIP2, ZBTB3, LCAT, COASY, IRF5, ARHGAP42, RPL18A, HYAL4, CHAF1A, LINS1, NEXMIF, CSF1R, ASRGL1, DHX16, SGSH, UNC45B,
OR9A2, GGCX, PRKDC, ZDHHC9, RTKN, MRM3, MRPL28, DDO, EXT1, P4HB, GABPA, DNAJB4, CSMD1, PPARG, PSEN1, CXCL8, YWHAQ, OR52M1, PCID2, CSGALNACT2, POTEM, NKX2-3, ZBTB34, SLC67A2, SEPTIN4,
PRR3, LRRC59, OSGIN1, OR5C1, SOX9, RMI1, NDUFB11, WRAP73, RRP36, IGHV3-72, DEFB133, CASP9, PABPC1L, C1orf167, ATP5F1E, INTU, LXN, ZFAND2A, TMCO4, DEUP1, FAM222B, GSTA3, SFT2D1, ZNF229, EIF4A2,
RAPSN, PLP1, RNF122, UBL5, TFAP2D, PON2, ARSK, CBLB, NAALADL2, COQ7, C16orf46, GALNT6, CRISP1, TRPM3, COX7A1, RSF1, GDAP1, PBX3, PDXDC1, ZKSCAN4, CCL4, THOC6, N4BP1, HTR3B, BYSL,
PIK3C2B, RAB22A, H2BW1, NEDD8, SPIN1, GRXCR2, PRDM9, GPAT3, ZC3H4, NOP53, IGHV3-38, DLK1, KCNC3, MAT2B, ZFYVE27, ANGEL2, MAGOHB, CYP39A1, SEPTIN14, APOBEC3C, IL12RB2, EHBP1L1, B4GALT1, KCNV2, PDZD8,
TMEM273, NMT2, PRAMEF6, ASPNAT, TMC8, NOSTRIN, UPP2, CGN, CDX1, SLC29A3, TXNDC15, LAMA5, KMT2B, MRPL41, ACADSB, SFMBT1, IL13, CA6, SNCG, POLR2B, GLYAT, ROBO3, PPP1R16B, GALNTL5, TRAV34,
KLHL36, PHF10, SIGLEC1, SRRT, ATP10D, P3R3URF, DCTN4, MDS2, HSPB2-C11orf52, SLC5A10, SDC3, PALM, HS6ST1, PPP4R3B, PCGF6, C1orf87, COL12A1, ZNF268, LARGE1, DDIAS, PGD, EGLN1, CFAP47, SCTR, MED29,
ST7, ALX1, CCDC73, CNTN1, KREMEN1, CASQ2, MAP2K3, FBLN1, HACD3, ZNF865, DIPK2A, TSPAN9, ASB4, RSPH14, PDE4DIP, SRA1, DLC1, TSEN15, BLOC1S1, DPF2, TMEM35B, OPCML, DNAH12, TRAM1L1, GKAP1,
GPR84, HINT2, MYH3, KLHDC3, AKR1C4, STAT1, LUZP2, TMPRSS13, FEZ1, SEMA3B, RASD2, KRT15, SGPP1, DHRS3, SLC25A30, ZNF30, PARP6, XBP1, RAP2A, DAW1, RXFP2, IGLJ6, LYZL2, RPL35, PIK3AP1,
CALCRL, TMEM60, NUDT3, UTP25, PMF1, NECAB2, EXOC2, C1R, PRKCA, PPM1M, USP43, HSPA2, ASB10, ANGPTL5, PFN4, TP73, PCDH1, HRCT1, KIAA1210, HOATZ, OSBPL2, AADAC, MAS1L, SPRY4, GFI1,
MPG, ABCB5, PKD1L2, PAX7, SLCO6A1, POTEI, RPP21, NIBAN2, LHX4, FAM193B, LMBRD1, EBPL, KCNA1, PDIA5, RBM18, FBXL15, YWHAB, KRTAP9-4, ITGA4, CSNK2A1, NTRK1, STYK1, HPCA, PRSS50, RABGAP1L,
FAM78A, EMILIN3, CBS, ZNF492, KLF18, RABL3, SLC19A2, BCKDHA, ERMN, DTD1, PRSS46P, OPLAH, SRI, SLC9A5, PRTFDC1, ELOVL3, ZNF200, KLF13, PXDNL, GPR161, FAM149A, CAV3, GAGE13, NT5C1B, SMIM40,
NTF3, FILIP1L, NAMPT, DNMT3B, ROR2, BMP8B, DTX3, RPP30, ABCG8, PLPPR5, MAPK7, SETD4, HSPA5, SLC13A2, TRAJ47, ANKLE2, NAE1, CDK11A, NAT1, C5orf46, ADD3, OCRL, TXNL4B, RIOX2, IL17B,
DENND2A, S100Z, TLE3, DSPP, SPON2, ZNF703, CLK4, QDPR, MS4A12, FXR1, SCX, WDR73, TEAD4, ERCC4, MXRA8, MNDA, ADM5, LRMDA, MCF2L2, DDX19A, TRBJ1-5, ETS1, DOC2A, PPIH, HLA-DRB1,
TAPBP, C19orf12, TEF, RHOB, RDX, CEP131, TAF11, RPEL1, FHOD3, ABCC8, LRRIQ1, NFXL1, PCDHA10, SLC15A3, PPM1K, POM121, CIMIP5, SYNE1, MECOM, MRE11, CPEB4, C19orf85, CD84, IGSF6, GPHN,
LRIT1, TOPBP1, ZSCAN31, FBXO2, ARRDC2, FCHO1, TRMT9B, FGB, TBC1D31, TP53I13, POPDC2, RYBP, FANK1, MTMR3, PPP1CB, ZBP1, TFB2M, HCRTR2, GAP43, PRDM2, ZNF805, TRBV11-1, FZD2, MFNG, FSAF1,
KIF13B, TM2D2, TUBE1, NOS1AP, RGS11, CHST9, IKZF5, RAB37, MSL1, ARRDC1, GABRB2, AFG2B, IL32, TTLL9, POLR2J3, SNX16, RPS28, ZBTB38, ITGA10, CYP3A5, NSD3, RBKS, PCYT1B, POM121L2, LYSMD4,
DSG2, TAF2, BAZ1A, SPIN3, SIGLEC7, IGLON5, SNRPB2, PCDHB6, EYA1, TRIM40, FBN2, FLOT1, GPR151, ZNF76, SOX15, ARLN, DGAT2, MEIS3, HBG2, ACSM1, CDK6, FADS6, POTEF, SULT4A1, SLC17A1,
VSIG4, PGBD1, OSTM1, IQCK, FLG2, ALDH16A1, GCC2, CES3, SLC6A3, GSTO1, ZNF256, SFR1, SPAG9, CTRB1, SLC38A7, PIGQ, CHMP1B, CIMAP3, SCAF8, RUBCNL, ZDHHC12, PGAP3, FCRL2, SLC22A25, DDX56,
RCCD1, APLP2, PRPS2, BHLHA9, LTB, JOSD1, C14orf119, EBNA1BP2, IRAG2, ZNF852, PRMT2IP, PKM, MIPOL1, MRPS7, RANBP3L, IRAK4, CST11, UBE2L5, WIPF2, IGF1R, ATRX, INTS2, CYLC2, STYXL1, FAM153A,
RPS26, CMPK1, NCR3LG1, CX3CR1, SLC2A7, C13orf46, EFNA4, KCMF1, COX16, ARIH2OS, TIGD6, TMEM69, FH, ARFGEF1, PRL, LRR1, COL9A1, PRKACG, ZNF787, ZP1, MUC19, DNALI1, MELTF, NR2E1, C2CD4A,
ILDR2, RAB1A, CDK15, TMCC1, SHPRH, PSMC5, SMC4, UBE2V2, TRBV16, SCNN1D, NUP210L, ZNF397, ZDHHC15, DENND6B, NTHL1, TTLL3, AACS, ACER3, MYT1L, POLR3F, FPGS, LEAP2, AFG1L, LRRFIP1, KY,
LYAR, MAN1A1, ASB11, DYTN, TBP, YY1AP1, MSRB3, SLC6A14, STUB1, MRPL27, SEMA3A, CD34, PIP4K2A, TRNAU1AP, KMT5B, ZCCHC7, MRFAP1, CENPW, PDIA2, TFCP2, EML3, ZNF28, CD1A, TMEM267, GSTP1,
TDRD9, TRAJ5, MMP23B, APPL2, KCTD19, GCFC2, MTRNR2L8, KIAA2013, WDR20, UBR7, TMC5, TTC23, C1orf185, PRR5, NDC80, BPNT1, AP5M1, KLRK1, FBXO47, C6orf62, ZNF711, KCTD8, CLCNKB, COA6, RUVBL2,
TMEM144, CNOT7, SIRAL1, KDM2A, ANKRD1, MOGS, LEO1, TAAR8, MIDEAS, RBP2, CPT1A, CBR1, MTO1, TUNAR, ADIPOR1, TMIE, USP14, SSBP1, TTC29, LMNA, IGSF10, C1QTNF12, ANKRD45, POU4F3, SMPX,
LYZL4, BDNF, RAD21, KLRC4-KLRK1, AK8, ZNF625, EGFL6, APOH, BAHCC1, TMX3, CHSY3, CDH19, ZNF8, HERC6, VAX1, PIRT, JAKMIP1, SPRED2, CARM1, SGSM2, ZNF629, TNP2, B3GALT6, AKAP8, BCAS3,
GAS2, PGF, MFN1, STING1, MIA3, ITGB8, CSTF2T, REEP5, AMT, AQP12B, CELA1, RASGRP2, NDST3, DBN1, DCAF4L2, DCLK1, IRX2, PCDHGA10, CD40, FGFBP1, SYMPK, CCDC148, SUSD4, ELL2, KDM8,
TP53AIP1, VWA8, GNB3, SAMD15, PLA2G2C, GJB6, ADAMTS19, TP53, IGFN1, HIGD1C, PNPLA6, STAB2, GIMAP5, TMEM33, CCDC28B, OR51B4, CCDC24, DOC2B, GRIK3, BBS9, THAP7, KIFC1, KRTAP9-9, SMIM43, IKZF3,
BOLA3, AMOTL2, EIF3I, PLAGL1, CD19, C2orf72, ZMAT1, CHST10, GPR52, LRIT3, MORC1, CCDC134, XCL1, MYCN, TSPOAP1, OXER1, TEDC1, RBM12B, LMTK3, COL4A5, GULP1, KRT78, ZNF596, PEX5, RPS29,
BICD2, KCTD9, IPO7, TRGJP, PSIP1, SLC22A7, SLC35F5, PCBP2, TRAJ26, HTR2B, MAGEC3, CTTNBP2NL, ACVR1C, HOXA2, INMT, ADAM10, LRCH3, TRIM58, LMAN2, C8B, CD163L1, DSCR4, RFX7, ETNK1, CD38,
DENND1B, DHRS2, SMARCA1, MYO9A, NAA11, COMMD5, DZANK1, PTPRQ, ST3GAL4, RPS6KA5, IL1RAPL2, VPS35L, USP47, CDC123, SLC31A2, ZNF559, FOXK2, MAPK8IP3, PSD4, GPN2, CAMK1D, ALOX12B, RXFP1, ANKRD20A4P, TTLL13,
HDHD5, CHKB-CPT1B, GTF2B, SLC14A1, BCL2A1, MS4A4A, SCYGR1, UTF1, SSUH2, TRBV30, OR6P1, SLC26A7, SHISAL2A, IGHA1, LGMN, DDX10, KRTAP10-5, RNF144A, RNF151, EDRF1, MCM2, CORO1C, NRGN, TTC8, STT3B,
LARS2, FRYL, POMP, SELENOS, HPGDS, GCM1, IGLV5-37, LYPD6B, SMAD9, ENTPD2, PDK2, BRICD5, GEMIN4, GCN1, OR6C3, OR6C70, NPTXR, ICA1L, ANXA5, FILIP1, CNPY4, IL4R, RAVER2, PIR, SPINK8,
MSLN, IKZF2, DLG1, DBR1, MCMDC2, NME1, PPFIA2, ZNF567, ACOT8, TMEM179, ACHE, CLPS, TMEM81, FAM219B, CYBA, KCNJ2, CYB5A, PPP1R14B, BTC, MOB1B, USP30, CENPK, CTPS2, GTF2H3, CKM,
ELAVL2, OTUD6A, CYTH3, AKAP5, TRBV10-3, TAS1R3, MEGF10, IGHG1, DTX4, TRBV10-2, ENSA, IL21R, ZNF709, EFNB1, SEC31B, ZNF486, SERPINA4, BCL2L2, STX8, LIPF, TRBV6-7, DCUN1D4, ITIH2, CYP2C18, SLC6A18,
TANC1, RBL1, YIPF7, EBI3, PCDHGC3, FZR1, TARS3, DNAH9, SLC25A6, SPRTN, MAD2L1, CABP5, THG1L, TXNDC17, RANBP9, LCN1, RP1, ABHD6, BTBD10, RLN3, OR51F2, ALDH1L2, ZFP30, BOK, AAMDC,
UMAD1, SRPRA, AZIN1, AMDHD2, TNPO2, SRP9, OR2B3, MROH6, TRMT44, SLC43A1, ALDH5A1, DEF8, IGHV1-18, CCDC74A, AURKA, PMM2, TIFA, DYNLL2, IL26, SCNN1G, GYPC, SPMIP9, PYROXD1, C20orf141, PGM2,
FLACC1, CTSW, ABTB3, ANKRD11, ZSWIM7, IGHE, TAF1D, SSH3, DYRK3, TMPRSS12, CASTOR3P, ZNF101, ARHGAP18, SLCO2A1, TP53BP2, SMAGP, KLRG2, RNF212B, CDC25B, BMP1, RASD1, UFC1, MINK1, NKIRAS1, COL4A3,
FOXL1, CDHR1, HIGD2A, EDEM3, EIF2AK2, MFF, TTC6, SPSB4, SLC6A17, URGCP-MRPS24, HFE, CLUH, NBAS, CHP1, TXNRD1, MARCHF6, TSTD1, SNRPD2, OR2D2, MAVS, C1orf226, CHAD, BNIP5, SNAP91, WTAP,
NKX6-2, NDUFS5, SPECC1L, FADD, MPST, GPATCH1, SENP2, AGMO, SHISA7, MTRF1L, TCF24, PLCG1, HLA-DPB1, C6orf132, PDE10A, ITGA8, ERN2, NRBP1, UBQLN2, FAM131B, BMP2, TREM2, PAPOLG, MYF6, SLC39A1,
BTG2, ZMYND11, ASPSCR1, ATAD2B, PLA2G4C, DERL3, GSDMD, CCDC141, MIP, RGCC, RNF225, CFAP107, ST3GAL6, PLEKHA3, CEP85L, AKAP12, TNFRSF10A, XRCC4, TLCD2, ZNF223, AGTRAP, INHBE, EZH2, SH2D7, EXT2,
DEF6, RUNX2, GLTPD2, GALNT16, HACD2, ZNF512B, C5orf15, MRGPRF, IL9R, SHPK, SLC30A8, H3-5, TOM1L2, PRSS21, LSM10, EMC8, ZC3H14, BSPRY, PRND, COMTD1, GORASP2, TEX36, MASP2, KCNMB1, KCNG4,
XPO7, SEMA6D, C5orf52, FLCN, GSDMA, LATS1, TMEM184B, ANAPC16, BMS1, CACNA2D2, EYA3, NR2E3, ERFE, AQP10, TLE4, IGSF9, IFT57, RAB3A, MUC20, PRKAA1, TTLL10, MT-ND4L, NEMP1, SLC44A2, NT5M,
NFS1, POU1F1, PLEKHJ1, STAP1, TMEM163, PGC, ARMCX1, RGS9, TP53INP2, DYDC1, DIP2B, LHFPL3, IQCB1, REEP6, PACC1, SLC9C1, DEPDC4, SPIDR, CNTF, GEMIN5, AKAP14, SSU72, PALB2, RFTN2, PIP4K2B,
PIGM, NDFIP1, HMGB3, DDOST, CRYBB3, HMGB2, SULF1, KLHDC1, NALF2, PDSS1, DAND5, FBXW8, UTP6, ERVW-1, CCDC85C, HNRNPU, FLII, GPR83, ATF7IP, DNM3, ADIRF, PLG, KLHDC7A, BIN2, FITM2,
NFIA, ZFP37, ZNF222, GLI1, NPEPPS, CXCR6, LKAAEAR1, OR5J2, NOX1, TAS1R2, POLRMT, SNX22, CHI3L1, NEB, ABCB8, KRTAP5-8, OR51Q1, ITPKC, UNC93B1, ZMAT3, HSBP1, PHAF1, MST1R, VPS54, VSTM5,
HEPACAM, CFAP44, SMNDC1, CETN1, PPM1H, TREML1, WDR3, MUTYH, DNAH3, ETHE1, LIX1, ODC1, PYROXD2, CSNK1A1, CYP2S1, MEPE, C8orf34, LARP1B, ARMC7, RANBP10, CYP4F8, GDF15, ITIH3, RARA, HIPK2,
MPHOSPH10, TLR6, GLB1L2, CPA6, RHOBTB3, SMC2, KCTD3, ST3GAL3, CHSY1, CABP2, OSBP, GSTO2, RXRB, SNRPF, EEF1AKMT1, ANKRD52, ARMC3, ZNF91, JPH2, ZNF500, NMRAL1, NKRF, LMF1, GARIN1A, DARS2,
TMEM132C, ALG10B, TMEM192, IFFO2, BOD1L2, ADGRE1, TEKT3, DAGLA, RIOK3, DCBLD2, MAGEA8, PLBD2, OR8H1, AFF4, ARFGAP3, SMUG1, KCNB1, KIF22, GIPC2, PPIL1, APAF1, NLRP1, TBC1D30, TIMM8A, S100A16,
CDK10, BAIAP2L2, CD5L, ZDHHC11B, KPTN, SLMAP, ZNF426, SERTM2, RAB40A, TEK, SORBS1, UTP14C, DGKH, ENKUR, MAP10, NBPF10, CBX1, CDK11B, JAG2, CAVIN1, UCMA, PTPRJ, KDM6B, UBA6, MOCOS,
OR5D16, SPARCL1, OR2AT4, TMEM14B, SNRPG, C22orf39, ANAPC7, GATAD2B, MTERF1, MEAF6, HS3ST2, FGF9, PDHA2, POLG2, NUF2, STK36, DOT1L, IFIT3, ATP6AP1L, DMRT1, NOCT, SMARCD3, VSX1, ITK, TFDP1,
SRGAP2, GTF3C5, MYO1E, BLTP3B, RAMP1, UBL7, SUN1, CD300LD, VTA1, PAAF1, GNG10, MYLK4, LCE6A, CTSG, UBXN7, HOXA3, IGHV3-64, CREBL2, ZFPL1, SLC35D2, HILPDA, FECH, CCDC144NL, OR10J3, KCNA4,
KLHL42, TRIM72, PER2, SYT13, FANCA, STARD10, C17orf100, AKR7A3, CLIC2, VEGFD, ERAP2, PSMD14, HCLS1, IL2, ZNF66, FARP1, IRF2, TAC1, HORMAD1, SCN9A, TLE6, UPRT, ACTB, P4HA2, SPACA7,
ADAMTS15, PNPLA8, CAPZA1, CD3D, C3orf86P, PLCL2, FZD5, B3GAT3, ZBTB22, SLC25A51, MMP2, KTI12, MRPL58, TULP2, EFR3A, KRT71, GPD2, RNF13, HOXC13, PGAM2, FAM78B, ADGRG5, RTP4, CDC25A, PRSS36,
TP53I3, ZBTB33, RNF40, IGLV3-10, TIPE2, OOEP, CPLX3, ECPAS, ANAPC4, MAGEB18, TSSK2, GOLPH3L, ANP32E, POU3F4, DNAJC5B, RRP15, SH3BGRL, DIPK2B, DAPK2, GCC1, CTSB, TMEM121B, BRI3, LARP7, C1QA,
HAND1, SAT1, ARL4A, MMP7, TMPRSS11A, TMEM164, ZNF888, CTBP1, TOX4, NPAS4, SCN10A, ACVR1B, CLEC2A, JHY, DLG2, STAB1, MTRNR2L4, NXNL2, FOXO1, SCYGR5, SRGAP2C, CRLF2, CUTA, CASP3, SMTN,
PLEKHG1, TAF10, MGST1, CLASRP, MGST2, FLNB, GRID2IP, SLC45A2, TMEM263, FOXN4, SAMD4B, DPH2, SAMD7, PDZD9, HMGCL, KISS1, C6orf58, KPNA7, SLFN14, RPL4, PCED1A, OR6C2, ECHDC1, ISM2, PLIN5,
CYP4B1, DAPK1, DR1, PLEKHM1, LRRC26, CENPI, RPL13A, LRRC8C, DIDO1, PDC, HPSE2, TTYH1, CFAP119, WDR62, CCDC8, ZNF600, INAVA, KSR1, TNFRSF13B, MRPS31, GRIN1, RNF167, NOTCH2, CHI3L2, KANK2,
ANKFN1, OR1L3, MPP2, INPP4A, ROPN1B, CMTM2, RNF180, TRAJ20, IMMP1L, FGD2, EPDR1, BRD7, TLE1, SETD3, NADK, ZBTB7A, GUCY1A2, SCO1, CCDC6, SLC16A9, TNFSF8, ZMAT5, MRS2, KIF5A, AK5,
RWDD1, MRGPRX4, PTGER4, UQCC3, CHDH, NAT10, GRID2, ACP2, GNB2, NSUN3, CGA, POLA1, FBRSL1, CHCHD6, ENTHD1, OR1K1, LIPN, MTMR11, CCT8, TOMM40L, TRAJ44, XRN1, KRT4, CEACAM18, EIF3L,
CASKIN2, NQO1, MYT1, PAFAH2, DNAI2, STARD6, RGPD1, HLA-DOB, WEE1, BRAP, HSD17B4, ENTR1, PODXL2, ITGA6, FAM163A, TMTC2, SRP72, NLE1, ZBTB35, TMEM87B, SMIM13, NFAT5, TSLIG3A, FCN2, MEIKIN,
FBLN2, PSMB3, NCOA1, DSCR8, THAP11, LOC402624, SOX14, CPAP, BCAS4, FER1L6, STX6, RPH3A, PLOD3, RFPL2, VNN2, TINAG, FAM114A2, IGFBP4, LBH, EIF4E, PTPMT1, CR1L, MRPL20, LTA, IFT20,
HGD, TMEM272, DYNC1LI1, ATP1A1, JMJD8, ZNF449, ZNF549, RIPOR2, RAB8A, FASTKD1, BTNL9, DRG2, CLDN20, EZH1, DEFB114, SYP, TRBV5-5, ADPGK, RIMS3, DPF3, SYT10, TIMP1, MGMT, ETFA, PDIA3,
CEACAM3, RSPH1, SIN3A, RNGTT, TECPR2, OR51I2, NUPR2, DBI, TCERG1, SULT1C4, SESN1, TIFAB, TMEM214, CLCN7, LIPT1, CPB1, FGFR1OP2, SP140, EXOC1L, SVOP, OR6S1, TSPAN2, PIK3R2, RNF20, SEL1L,
F5, FBXO32, MAP6, CLTCL1, EVL, MME, H2AC12, COL6A5, HOXC4, SPHKAP, SCAND1, LACTB, SFTA3, DEXI, SLC25A42, C2CD4C, GRPR, GAL3ST4, NOC3L, RHOU, PLBD1, CCDC117, EFNB2, RAB41, ZC3H12D,
TRDJ1, CFB, IARS1, TCP1, ALKBH3, EPCAM, RPL37, DENND3, SLC25A29, CRISPLD1, PDE4C, PPT1, CEACAM6, MATN1, AVL9, CLSTN1, ZXDA, ANKRD66, GIT2, TNKS2, NR1I2, TUBB2A, NEU3, H1-6, VASP,
APOB, FOXO4, REG4, CROT, FOXP1, TTBK2, H2BC4, HTR1B, GOSR2, PLCH2, ANKRD18A, PPP1R3E, ZC3HAV1L, VARS1, HNRNPH1, SPG11, ARHGAP17, DYSF, IL27, PNLIPRP2, RRM2, TMC3, ADAR, NT5C1A, PDGFA,
EIF3G, ZNF705EP, CCNP, IFT43, GP1BB, CYP4F11, TRMT61B, C3, TSGA10IP, CTDSPL, HSPA14, FBXO41, DALRD3, KIF6, TUBA1A, RAX, YTHDC1, MAGEB6B, TG, STARD5, ZBED11, SRSF5, PLB1, WDR7, TYROBP,
TENM4, RABIF, CEP170, ITGAM, LYSET, NOP56, PTGR1, SPMIP11, KRT23, CBY1, ULK4, RPRD1B, ATF7IP2, SPMIP2, ABCC6, IGFL3, FBXO31, G0S2, RAPGEF4, HEATR1, GPATCH11, CEBPG, NUDT11, TMEM176A, SLC35D1,
MTCP1, IMMT, ENG, KIF19, TMEM171, TMSB15A, PUS3, C10orf71, IGHV1-3, LMO4, PCSK4, CELF2, ERP27, XRCC6, CAMK1, TTC33, HERC4, FARS2, PRG3, RAD23B, ANKS6, SMIM38, EXOC6, IGLV5-52, ABAT,
CISH, SEMA3C, CST2, SPRY2, PROKR2, OARD1, TCEAL9, TRAV12-2, GATAD1, IRS2, EIF2AK4, S100A6, WWP1, CLYBL, BMP5, ARMC2, CELA2B, ALG3, WNT6, LOC730098, MAST1, NHLH1, LY6G6E, PCDH7, ATXN2,
MRPL18, HARBI1, SETSIP, CMKLR1, GET3, UBE2L6, CDH11, TMEM52, LYZL6, ZNF641, SPTLC2, FGD5, ZNF121, TBR1, SLC6A6, MT1A, INO80E, TTC28, C12orf42, SNIP1, THRB, OR56A5, CRYBA4, NOS2, DPP4,
MS4A1, CLSTN2, CHST14, CAST, MT1E, TRABD, KCTD20, RPUSD4, PRKX, TGM4, ZNF117, DZIP1L, SKIDA1, GPATCH2L, FBXL7, ZNF207, DYNLT1, CLU, NUBP1, MYO1F, TRIO, JAK1, FRMD5, ZNF451, FDPS,
RNASE13, WRAP53, PXK, GRIP2, NPBWR2, ARHGAP44, GALNT4, RNASEH2A, H2AC25, EMCN, GALNT9, HRH3, PYGB, ATG10, ZNF609, TMA16, TFCP2L1, TBX4, PLCE1, TCEANC, NOD1, UBE2T, PIP5KL1, KIAA1143, KCNJ9,
PPP1R26, EOMES, MYPN, CLDN18, ACMSD, DAZL, C11orf16, ZNF22, PADI1, TRBV5-7, SRFBP1, MRPS9, ARPIN, ZNF689, LYSMD2, SMS, RECQL, TXNL4A, STARD13, CDKN2A, GPATCH2, SPAG7, POLR2G, ATE1, LZTFL1,
DTD2, RPS4Y1, MFSD6L, RAE1, GAPT, HMCN1, CEP57L1, FZD4, OCIAD1, PSG6, SAP30L, PITPNC1, SOCS3, TNNC2, LHX5, GUSB, INPP5B, CA14, KCTD2, PARD6A, HELT, C9orf50, PIGK, POU4F1, MINAR2,
DUOXA1, CCDC167, NLRP4, KCNN3, CDHR4, USP21, DIRAS2, ARL11, TRIM29, EIF4A1, ORAI2, POLR2A, KRIT1, PTHLH, MTMR7, TMEM200A, PARP4, NDOR1, CTDSP1, CBL, DCAF10, MALT1, KLC2, GJD4, AGAP1,
TAF4B, TSPAN18, PITPNM1, SLC27A1, CYP2E1, SLCO4C1, CIRBP, STK17A, TAP2, ZSWIM6, PLAUR, COL17A1, FBLIM1, SH3KBP1, GGACT, L3MBTL2, VWA7, GRB7, NET1, STMN1, OAS1, NPM2, TMC1, GFY, RHCG,
HMOX2, VSX2, CLEC1B, HAVCR2, RGL3, PGAP4, IMP4, MYRF, YEATS4, FRK, TNFRSF11B, KMT2E, MAGEA1, UBE2E1, AASDHPPT, IFT122, DCLRE1A, ATF2, OSTF1, KHDC1, NPY2R, PFKFB2, SMIM29, TMEM185A, AGGF1,
C5orf63, SLC39A12, RND1, SLC35G6, NIPAL2, GNG14, FOCAD, DDX50, BRWD3, CDKN1C, TSSK1B, HAL, SLFN12L, ZNF681, TNFAIP1, KLHL33, EVI5, COL2A1, TBL3, NYAP1, NUDT19, EARS2, CYSRT1, TMED3, NKX2-8,
PDPK1, BOD1L1, DEFB104A, ACAA2, TIMM23, CD302, TAFA1, KNG1, ZNF785, IKBKE, MYH13, PPP1R9B, TMEM120A, BCAP29, DNAAF3, CDK3, PHF23, MSRB2, SLC18A2, PRR34, TLX2, CPLX2, TWF1, PPP4R4, KMT2C,
YBX2, PEX7, CAMK2N2, YIPF6, HOXC9, RBP7, ACTR6, ZSCAN9, TREH, CALHM1, CCNG1, MID2, RABL2B, GBA2, RUNDC3B, ADAMTS2, SRRM2, SFTPC, PYCR3, FEZF1, AQP12A, DCP2, ZFYVE21, ERVK3-1, SEMA4C,
NDRG4, ESRP1, CEP97, PPDPF, FOXK1, SMAD2, VIPR1, MCEMP1, DBF4, ABHD16A, ZNF724, ENAH, GBA1, E4F1, POPDC1, NIT2, CYRIA, SPAST, ZNF526, LCT, PATL2, CDYL2, PDE6B, RUSC1, MYH9,
NME9, COBLL1, MRPL49, TSPAN4, POLD2, PAQR4, ACCSL, SIPA1L1, CLLU1, MCM4, DSP, RTL1, KCNQ5, PIK3R5, PALS1, CABYR, NBPF14, TSEN2, SLC6A15, IL21, TMEM174, CYP1A2, UBAP1, RASGEF1B, ZNF768,
CLDND2, LIMK1, OAZ1, TMEM217, AGAP2, CCDC125, SUMO3, RGS7BP, OR10G3, PATE1, IGLV7-46, MRPL16, PCDHA3, ALDOC, SPDEF, MANF, GOLGA8B, TRAV41, HES2, SIKE1, KCNC2, IFT38, DAP, MAP7D3, PAIP2B,
MAP7D2, ADGRA1, WBP1, RBM26, UBE2S, UPF2, CCDC187, TMEM121, DMRTA2, ERICH5, TGFB1, ZNF586, STOML2, WARS1, DSCAML1, MARCHF3, ATP6V0E2, PITX1, C11orf91, SUSD6, STARD8, TRBV6-5, CHST5, TRAM2, MMP1,
PPP6R3, TNNC1, OPHN1, LHFPL2, TMED1, ETV3L, INSYN2B, ZNF671, POGLUT2, PPP4R3C, MICALL1, MT1F, RASL12, TWIST1, MBD5, ABCB10, RAB2A, MT1H, TRAF7, ABHD10, CFAP73, ARL8B, PRKRA, S1PR2, SULT1E1,
HEG1, GABRR3, CYP4F3, CYREN, KIF20B, VPS9D1, LRRC23, KRABD1, RCSD1, DOCK5, VAMP7, AMH, RILP, TGFBR3, KCNA6, RAB17, GLIPR1L2, ZC3HC1, ESYT3, UBXN2A, MED15, TPP1, NKX1-1, PTCD2, NEK8,
CUL7, CEP19, SDF2L1, SPAG17, BMP4, PIK3R6, STMND1, GCNT3, SERTAD3, E2F4, DBX2, CFAP418, IFIT1, CCNG2, WDR75, SPSB3, SNRPD1, ABHD14A-ACY1, CAMKK2, TRIM52, TYR, BLID, ZNF24, TTF2, NOL4L,
ACOT4, LYST, FAM161A, TPO, MAPK15, COL24A1, TRRAP, IGIP, ZNF843, MAGT1, MAP4K2, SLC25A13, IGKV1D-39, ANKRD17, ZNF536, HIKESHI, DPYSL4, BEND7, CCNO, ACACA, ZNF484, HBD, OOSP3, U2AF2, PITPNM2,
PSPH, NT5DC4, APIP, TMEM86A, CCDC91, TRAJ12, SPINK6, CFAP77, MOSPD3, PPIE, SYDE2, ERLEC1, STRBP, TIGD2, GPKOW, JAKMIP3, ZBTB18, DNPEP, ZSCAN32, SLC44A1, FEZF2, TMEM150C, COQ10B, GPX6, COL4A2,
PDP2, GPR101, PNP, CARS2, BOLA1, RNF7, CD1E, DPP3, PRDM16, ZBTB25, CCR3, TADA2B, UGT1A10, RHBG, NLRP5, ATOH8, WDFY4, MT4, MYBPHL, KCNE3, TELO2, PHKG1, ZNF800, TMEM9B, ERICH4,
SERPINA5, BNC1, ACP5, MUC13, FIBIN, PARS2, ADAMTSL5, GXYLT2, GPRIN2, SNRK, CBX7, KSR2, FAM110C, KCTD17, TTC7A, PARP3, NUP214, MAGEA4, ATG4B, ASIC2, CXCR4, C2orf76, DEFA4, CLDN15, F2R,
ZSCAN5C, RHOBTB1, AMBRA1, DENND2C, WWC3, CASP7, BDH1, AHCTF1, PPP1R10, SENP5, APPBP2, GATA2, BSX, CSPG4, SLC18B1, NEDD4, IP6K2, OTOP3, PRLHR, HYKK, MRPL34, CNKSR3, SLC4A2, IFNGR1, RGS9BP,
GNAT1, IGFBPL1, CAMKMT, DAGLB, DEFB135, PDZD4, FTH1, GPLD1, MCM10, TGFBRAP1, VARS2, RNASE10, PRICKLE1, CFH, AIRIM, SLC35B1, UNC45A, HECTD1, CACNG4, IGHV6-1, LRTM3, PCK2, CD59, SYNGR1, RNF114,
AXIN1, SLCO1A2, FOXRED2, CIAO2A, STS, SMIM30, IPO9, DRC7, ZNHIT6, RBM45, TECRL, ZMYM4, NUP85, PLA2G3, TRIM62, METAP1D, ARMS2, S100A7A, FAM124B, FSD2, COL16A1, MKKS, LHFPL4, RNF2, NOTO
